positive regulation of osteoclast differentiation
Bos taurus, Gene Ontology annotations

Any process that activates or increases the frequency, rate or extent of osteoclast differentiation.

Identifier: GO:0045672
Synonyms: up regulation of osteoclast differentiation; up-regulation of osteoclast differentiation; upregulation of osteoclast differentiation
Parent terms: is a positive regulation of myeloid leukocyte differentiation; is a regulation of osteoclast differentiation
Regulates: positively regulates osteoclast differentiation
Aspect: biological process
Evidence codes: IBA biological aspect of ancestor; IEA electronic annotation; ISS sequence or structural similarity

Genes annotated directly (2):
- PPP3CA (protein phosphatase 3 catalytic subunit alpha): involved in, ISS
- TNFSF11 (TNF superfamily member 11): involved in, IBA; IEA

Genes annotated directly: involved in, IEA (12):
DLK1, EEIG1, IFNG, IL12B, IL17A, IL23A, NOTCH2, OCSTAMP, POU4F1, POU4F2, TNFRSF11A, TRAF6
